regulation of ER to Golgi vesicle-mediated transport
Drosophila melanogaster, Gene Ontology annotations

Any process that modulates the rate, frequency, or extent of ER to Golgi vesicle-mediated transport, the directed movement of substances from the endoplasmic reticulum (ER) to the Golgi, mediated by COP II vesicles. Small COP II coated vesicles form from the ER and then fuse directly with the cis-Golgi. Larger structures are transported along microtubules to the cis-Golgi.

Identifier: GO:0060628
Parent terms: is a regulation of intracellular transport; is a regulation of vesicle-mediated transport
Regulates: regulates endoplasmic reticulum to Golgi vesicle-mediated transport
Child terms with annotated genes: positive regulation of ER to Golgi vesicle-mediated transport (7); negative regulation of ER to Golgi vesicle-mediated transport (1)
Aspect: biological process
Evidence codes: ISS sequence or structural similarity

Genes annotated directly (1):
- Slh (SLY-1 homologous): involved in, ISS

Further genes annotated to more specific terms (8):
Sec31 Sec23 Sec24AB Sec24CD Sar1 Arl1 PGAP1 Sec13
